# phosphatidylethanolamine metabolic process

Organism: Bos taurus
Source: Gene Ontology annotations
Aspect: biological process
Evidence codes: IEA electronic annotation; ISS sequence or structural similarity

The chemical reactions and pathways involving phosphatidylethanolamine, any of a class of glycerophospholipids in which a phosphatidyl group is esterified to the hydroxyl group of ethanolamine. It is a major structural phospholipid in mammalian systems. It tends to be more abundant than phosphatidylcholine in the internal membranes of the cell and is an abundant component of prokaryotic membranes.

Genes annotated directly (3):
- LPIN1 (lipin 1): involved in, IEA
- LOC507201 (phospholipase A2, group IIA (platelets, synovial fluid)): involved in, ISS
- PLA2G3 (phospholipase A2 group III): involved in, IEA; ISS

Further genes annotated to more specific terms (15):
CEPT1 SELENOI ETNK2 ETNK1 ABHD4 ALOX15 CHKB NAPEPLD PLA2G16 PLA2G15 PCYT2 PLAAT1 CHKA PISD A0A3Q1MI16

Identifier: GO:0046337
Synonyms: phosphatidylethanolamine metabolism
Parent terms: is a glycerophospholipid metabolic process
Child terms with annotated genes: phosphatidylethanolamine biosynthetic process (9); phosphatidylethanolamine catabolic process (1); N-acylphosphatidylethanolamine metabolic process (5)
